Organism: Homo sapiens
Source: miEAA, HMDD precursor

microRNAs (3):
hsa-mir-145, hsa-mir-155, hsa-mir-196a-2

microRNA set: Vitiligo
